Organism: Danio rerio
Source: Gene Ontology annotations
Aspect: biological process
Evidence codes: IEA electronic annotation; ISS sequence or structural similarity

Genes annotated directly (3):
- nme3 (NME/NM23 nucleoside diphosphate kinase 3): involved in, ISS
- spast (spastin): involved in, ISS; IEA
- letm1 (leucine zipper and EF-hand containing transmembrane protein 1): involved in, ISS

GO term: protein hexamerization
The formation of a protein hexamer, a macromolecular structure consisting of six noncovalently associated identical or nonidentical subunits.
Identifier: GO:0034214
Synonyms: protein hexamer assembly; protein hexamer biosynthesis; protein hexamer biosynthetic process; protein hexamer formation
Parent terms: is a protein complex oligomerization
